# THY1

Organism: Homo sapiens
Source: Harmonizome dataset Pathway Commons Protein-Protein Interactions
Set type: interacting protein
Association: protein-protein associations from low-throughput or high-throughput protein-protein interaction data
Measurement: association by data aggregation

Thy-1 cell surface antigen.  (NCBI Entrez Gene Database, 7070)

Genes (82):
SARNP, SCO2, STX1A, ITGB3, ALDOC, SNRPC, NDUFA9, FBN2, COX6A1, HTT, GNAZ, CYC1, NDUFV1, GNAO1, ZFR, FYN, TIMM44, UBE2I, ITGAV, COX6C, NDUFS3, NDUFA13, UQCRH, SLC25A12, PRNP,
SLC6A1, COX5B, NDUFB10, RAC1, EPB41L3, LANCL1, MRPL53, SIRPA, STX1B, TIAL1, DIRAS2, NEGR1, OPCML, ITGAM, NTM, ATXN7, CA4, GPM6A, MPLKIP, GNB1, BASP1, TPP1, COX6B1, NDUFB9, SNAP25,
UBAP2, CD59, GFAP, NPTN, VDAC2, UBE4B, SYT2, DPYSL2, UBL4A, STXBP1, VDAC3, SUGP1, GNB2, CTTN, NNT, SYP, ATXN1L, NDUFS5, CNTN1, UQCRC2, SEPTIN7, YWHAG, LCK, CNP, PLP1,
ATP6V1E1, NDUFS1, UQCRC1, VDAC1, CLTC, COX5A, UBC

Link: http://www.ncbi.nlm.nih.gov/gene/7070
